Term: adipocyte
Species: Mus musculus
Database: TISSUES (Jensen lab), knowledge channel; confidence from 1 to 5
Description: One of the fat-laden cells making up adipose tissue.
Identifier: BTO:0000443
Parent terms: part of brown adipose tissue; part of fat pad; part of white adipose tissue
Aspect: BrendaTissueOBO

Genes annotated directly: confidence 4, UniProtKB-RC (29):
- Adipoq (adiponectin, C1Q and collagen domain containing)
- Angptl4 (angiopoietin-like 4)
- Ap3s1 (adaptor-related protein complex 3, sigma 1 subunit)
- Arhgap33 (Rho GTPase activating protein 33)
- Atf4 (activating transcription factor 4)
- Atf5 (activating transcription factor 5)
- Enpp2 (ectonucleotide pyrophosphatase/phosphodiesterase 2)
- Fcor (Foxo1 corepressor)
- Flot1 (flotillin 1)
- Mrap (melanocortin 2 receptor accessory protein)
- Pcx (pyruvate carboxylase)
- Pik3c2a (phosphatidylinositol-4-phosphate 3-kinase catalytic subunit type 2 alpha)
- Plin2 (perilipin 2)
- Plin4 (perilipin 4)
- Rpl10 (ribosomal protein L10)
- Rpl10-ps3 (ribosomal protein L10, pseudogene 3)
- Rtn4 (reticulon 4)
- Scd1 (stearoyl-Coenzyme A desaturase 1)
- Scd2 (stearoyl-Coenzyme A desaturase 2)
- Scyl1 (SCY1-like 1 (S. cerevisiae))
- Stx4a (syntaxin 4A (placental))
- Stx7 (syntaxin 7)
- Stxbp3 (syntaxin binding protein 3)
- Syncrip (synaptotagmin binding, cytoplasmic RNA interacting protein)
- Tcf3 (transcription factor 3)
- Timm8a1 (translocase of inner mitochondrial membrane 8A1)
- Tlr2 (toll-like receptor 2)
- Tpra1 (transmembrane protein, adipocyte asscociated 1)
- Trip10 (thyroid hormone receptor interactor 10)
